Organism: Homo sapiens
Source: Orphanet rare diseases and associated genes

Associated genes (1):
- HNRNPR (heterogeneous nuclear ribonucleoprotein R): disease-causing germline mutation(s), PMID:31079900

Disease: Neurodevelopmental disorder-brain malformation-facial dysmorphism-brachydactyly syndrome
Identifier: ORPHA:662189
Parent terms: is a Other syndrome with a central nervous system malformation as a major feature; is a Multiple congenital anomalies/dysmorphic syndrome-intellectual disability; is a Genetic multiple congenital anomalies/dysmorphic syndrome-intellectual disability
